SALL3 (spalt like transcription factor 3)
Homo sapiens, ChEA3 tissue library, pancreas

Content: genes co-expressed with the factor in samples of this tissue

Co-expressed genes (300):
MYADML TBR1 MIR9-1HG CMB9-14B22.1 SHLD2P2 MTND5P21 ZNF92P2 FUCA1P1 ERHP1 UBE2NL RP11-347H15.2 SLC35G3 AC090453.1 ZNF72BP OR2H2 RP11-104C4.6 RP11-93O17.2 TPT1P11 WIF1 DASS-23B5.1 CDKL1 CTAGE12P UBTFL9 NDUFB4P2 RP11-420K14.1
RP3-341D10.1 AC004938.5 RPL22P18 MTND2P40 MTND1P14 CTD-3233P19.8 FAM110D LYPD4 SCUBE1 NPM1P14 AC073055.2 TUBB4BP7 SULT1A1 ZNF723 CELF5 DDX6P2 ZNF66 DNAJB5P1 EFR3B RP11-531F16.3 RP11-43P5.1 GCM1 CRB1 EMX2 SDHCP4
MARK2P8 RPL7AP69 RPS3AP46 RP5-928E24.4 UBTFL11 SHCBP1L RP11-266E8.2 HMGN1P14 RP11-638L3.4 RP11-534I8.1 VN1R8P BRD7P1 CTD-2538A21.1 SLC25A48 CTD-2062F14.2 PRAMEF17 GPR85 AC073264.10 RP11-159K7.1 GRM3 GBP1P1 RP5-964H19.2 RP11-480O10.2 MTHFD2P1 PPP1R12BP1
AC004386.4 UBE2HP1 HNRNPA1P28 CDY7P RP11-329N22.2 SEC63P2 GNAQP1 PPM1N CTD-2299E8.1 ZNF284 FARSBP1 RP11-608O8.2 KRTAP5-4 OR7E55P AK6P2 RP6-159A1.2 RP3-455H14.1 LARP1BP1 AC025263.3 PSMC1P3 FGF8 RPS2P45 RP11-1217F2.22 RP11-307L3.2 MTATP8P2
LMO3 CD3G RPS5P7 ZNF736P11Y VEZF1P1 AKAP17BP RP11-382J24.2 TMEM239 RP11-66N5.2 RPGRIP1 RP11-350G24.2 PDGFA RP13-383K5.4 AC008686.1 RP11-113I24.1 CYCSP35 CCNL2P1 ABC7-42418200C9.1 MYOG RP11-703I16.3 OTUD4P1 CDC42SE1 OR7E148P TSPY5P AC091493.1
MTND4P13 OR8B5P ZNF849P ZNF733P MSX1 HTATSF1P1 IMPDH1P6 RP11-548N1.1 RP11-472B18.1 SDAD1P2 OR7E21P GTF2IRD2P1 RP4-791C19.1 PPIL6 OR7E35P RP5-994D16.11 SRGAP2B RP11-628J14.1 ADRB1 INTS6 ALG14 RP4-775C13.1 KLLN RPS20P35 IFNL3P1
AC010733.5 RP4-673D20.6 ST13P3 RHD RP11-364M6.1 RP11-503N18.5 ZNF519P3 NAP1L1P2 RPS3AP5 RPL23AP19 SYCP3 ERBB4 RP11-532L16.1 RP11-309P22.1 PGBD4 NIFKP4 TPT1P12 ARIH1 RHOXF2B DCUN1D3 RPL7P36 EIF2S2P5 CNR2 GDPGP1 HNRNPA1P47
HNRNPA1P23 ZNF285 RP1-292B18.1 PCNX2 RP11-613H2.2 RP11-342F17.2 MYO3B PPP1R2B RP11-883G10.1 AICDA SPMIP2 CCNDBP1 RP11-163G10.2 TTC39C SVIL2P RNASEH2B BCDIN3D RPL6P21 RP11-21G15.1 RP11-359H18.2 WNT3 CT55 KXD1 FAM76A CIBAR1P1
MTND5P29 BNIP3P8 MTRNR2L4 RP11-354K4.1 ZNF680P1 OPRK1 DLX6 ZNF736P1Y NT5C3AP1 RP11-494M8.1 KB-1980E6.2 MS4A10 GAN MARVELD2 ENO4 ZNF688 NPM1P11 EYA1 YWHAQP7 CNDP1 RP11-451G4.2 AC017078.1 HMGB3P5 SCRG1 RP11-473P24.2
ELAVL3 TEX56P SLC13A1 GSTA9P SERBP1P1 TSPYL1 USF1 FGF18 CDR1 PPIAL4G RP11-39C10.1 RP11-114M5.1 CD47 CACNG2 TUBBP2 IL5RA RP6-22P16.1 YWHAZP3 RPS6P21 PGK1P2 KLHL34 CSF2RA RP11-792A8.3 PRSS3P1 RP11-561N12.2
RAD51AP1P1 OFD1P17 RP11-345I18.4 RP11-383G6.4 STAR RP11-474L11.5 BAG4 USP44 PAX1 SDC3 RP11-694O4.1 HMGB3P14 RP11-362F19.2 NDUFAF4P2 SERAC1 CTD-2561J22.2 AC015688.3 IBA57 AC011043.2 AC011841.1 RP11-349N19.2 RPL7AP10 MS4A2 RPL4P1 PMS2P5
HSP90AB3P TNIP3 RP11-256K7.1 GPLD1 RP1-34L19.1 ERVFRD-1 HS3ST3B1 PSG2 EEF1A1P31 CFAP53 RPL7AP64 AC078899.3 RP11-466F5.9 AC013470.6 SLC60A2P1 CSRP3 KIAA1210 AC083899.1 EEF1GP3 ZNF578 LILRA5 RP11-129B9.1 RPL7P10 RPL7AP31 SENP2
